MAGMA Drugs and Diseases
Organism: Homo sapiens
Source: Enrichr
Each entry lists genes mapped to variants associated with a trait.

ATC Code D10A: RXRA, RXRB, RARG, RARB, USP1, RARA, RXRG
ATC Code G02A: PTGFR, PTGER1, TBXA2R, PTGDR2, PTGER2, PTGER3, PTGER4, PTGDR
ATC Code G03C: AR, RORC, ESR1, ESR2, NPSR1
ATC Code H02A: KCNA1, PLA2G2A, HEXB, PPY, NR3C1
ATC Code H03B: CYP2C9, TPO, CYP1A2, HLA-B, CYP2C19, HLA-DRB1
ATC Code J01B: ALDH1A1, HMGB1, CYP3A4, CYP2C19, CD55
ATC Code J01D: SLC15A1, SLC15A2, ABCC2, SLC22A6, NR1I2, ANPEP, SLC22A8
ATC Code J01E: CYP2C9, G6PD, CYP2D6, CYP3A4, CYP2E1, CYP2C19
ATC Code J05A: PNP, SLC15A1, IL10, RECQL, DNTT, ABL1
ATC Code L01D: TOP2B, CSF2, TOP2A, SMN1, TOP1
ATC Code L02B: TG, CYP11A1, TFF3, CYP1B1, GGT1, CYP19A1, GNRH1
ATC Code M03A: CHRM3, CHRM4, CHRM1, CHRM2, CHRNA7
ATC Code N01A: CYP2D6, HTR2A, DRD2, DRD3, DRD4, ADRA1A, KCNH2
ATC Code N02A: OPRD1, CYP2D6, OPRK1, CYP1A2, OPRM1, CYP3A4
ATC Code N04B: GRIN3A, GRIN2B, GRIN2A, SLC22A1, DRD2, GRIN2D, GRIN2C
ATC Code N05A: CYP2D6, CYP1A2, HTR2A, DRD1, DRD2, HTR1A, ADRA1B, ADRA1A
ATC Code N05B: ALDH1A1, PRL, EHMT2, DRD2, HTR1A, CYP3A5, NFE2L2
ATC Code N05C: GABRA1, CYP2D6, CYP1A2, EHMT2, CYP2C19, GABRG3
ATC Code N06A: MTNR1B, ABCB1, MTNR1A, HTR2C, HTR2A, HTR2B
ATC Code N07A: CHRM3, CHRM4, CHRM1, CHRM2, CHRM5
ATC Code P01B: G6PD, CYP2C8, CYP1A1, CYP1B1, HNMT
ATC Code P02B: IDH1, HSP90AA1, MAPT, GMNN, GLP1R, DNMT1, NPSR1
ATC Code P02C: GMNN, ATAD5, TUBB, CYP1A2, TUBA1A, TUBB4B, HSPB1, CYP2J2
ATC Code R01B: ACHE, ADRB2, DRD2, SLC6A2, SLC18A2, ADRA1A
ATC Code S01A: PNP, SLC15A1, IL10, RECQL, DNTT, ABL1
ATC Code S01E: CHRM3, CHRM4, CHRM1, CHRM2, CHRM5
ATC Code S01F: ACHE, ADRB2, DRD2, SLC6A2, SLC18A2, ADRA1A
ATC Code S01H: GMNN, KDM4E, SCN10A, SCN5A, CYP1A2, MYO9B, CALM1
ATC Code S02A: ALDH1A1, HMGB1, CYP3A4, CYP2C19, CD55
ATC Code S03A: ALDH1A1, HMGB1, CYP3A4, CYP2C19, CD55
17 Hydroxyprogesterone Caproate: AR, NR1I2, NR1H4, PGR, ESR1, NR3C1, ESR2
5 Hydroxytryptophan: SLC36A2, SLC36A1, RGS4, MAPT, ALDH1A1, EHMT2
Abamectin: AR, RXRA, GABBR2, GABBR1, PPARD
Abiraterone: AR, CYP17A1, TSPYL1, DSE, CYP11B1, PTEN
Acarbose: MGAM, AMY2A, SI, LPL, MGA, GAA, SLC2A4
Aceclidine: CHRM3, CHRM4, CHRM1, CHRM2, CHRM5
Acenocoumarol: ABCB1, VKORC1, GGCX, CYP4F2, CALU, APOE
Acepromazine: CYP2D6, CYP1A2, HTR2A, DRD1, DRD2, HTR1A, ADRA1B, ADRA1A
Acetylcholine: ACHE, CHRM3, CHRNA2, CHRM4, ACE, CHRM1, CHRM2, CHRM5
Aclarubicin: TOP2B, CSF2, TOP2A, SMN1, TOP1
